# MP_DECREASED_COMPACT_BONE_VOLUME

Organism: Mus musculus
Source: MSigDB 2026.2.Mm, Mammalian Phenotype Ontology

less than normal amount of space occupied by compact bone tissue in the skeleton

Members (7):
- Fam210a
- Ighm (immunoglobulin heavy constant mu)
- Jak1 (Janus kinase 1)
- Notch2 (notch 2)
- Postn (periostin, osteoblast specific factor)
- Prdm5 (PR domain containing 5)
- Slc10a7 (solute carrier family 10 (sodium/bile acid cotransporter family), member 7)

Exact source: MP:0010965
